Gene set: Autism, Susceptibility To
Species: Homo sapiens
Database: Harmonizome dataset DisGeNET Gene-Disease Associations
Link: https://www.disgenet.org/browser/0/1/0/C0795888
Set type: disease
Association: gene-disease associations curated from genetic association studies
Measurement: genetic association by data aggregation from genome-wide association and other genetic association studies

Genes (18):
- AUTS2 (activator of transcription and developmental regulator AUTS2)
- CDK8 (cyclin dependent kinase 8)
- CHD8 (chromodomain helicase DNA binding protein 8)
- CNTNAP2 (contactin associated protein 2)
- FBXW11 (F-box and WD repeat domain containing 11)
- MECP2 (methyl-CpG binding protein 2)
- NLGN3 (neuroligin 3)
- NLGN4X (neuroligin 4 X-linked)
- NONO (non-POU domain containing octamer binding)
- POLR2A (RNA polymerase II subunit A)
- PTCHD1 (patched domain containing 1)
- RPL10 (ribosomal protein L10)
- SHANK2 (SH3 and multiple ankyrin repeat domains 2)
- SIN3A (SIN3 transcription regulator family member A)
- SLC9A9 (solute carrier family 9 member A9)
- SMARCD1 (SWI/SNF related BAF chromatin remodeling complex subunit D1)
- TMLHE (trimethyllysine hydroxylase, epsilon)
- WDR37 (WD repeat domain 37)
